microRNA set: Heart
Species: Homo sapiens
Database: miEAA, miRWalk Organs mature

microRNAs (21):
- hsa-miR-1-3p
- hsa-miR-126-3p
- hsa-miR-133a-3p
- hsa-miR-133b
- hsa-miR-150-5p
- hsa-miR-155-5p
- hsa-miR-182-5p
- hsa-miR-199b-5p
- hsa-miR-208a-3p
- hsa-miR-21-5p
- hsa-miR-22-3p
- hsa-miR-223-3p
- hsa-miR-27a-3p
- hsa-miR-29a-3p
- hsa-miR-320a-3p
- hsa-miR-34a-5p
- hsa-miR-499a-5p
- hsa-miR-499b-5p
- hsa-miR-802
- hsa-miR-9-5p
- hsa-miR-96-5p
